# mitochondrial DNA depletion syndrome 4B

Organism: Rattus norvegicus
Source: Alliance of Genome Resources disease annotations
Evidence codes: IEA electronic annotation

A mitochondrial DNA depletion syndrome that is characterized by chronic gastrointestinal dysmotility and pseudoobstruction, cachexia, progressive external ophthalmoplegia, axonal sensory ataxic neuropathy, and muscle weakness, and has material basis in autosomal recessive inheritance of compound heterozygous mutation in the mitochondrial DNA polymerase gamma gene (POLG) on chromosome 15q26.

Associated genes (1):
- Polg (DNA polymerase gamma, catalytic subunit): implicated via orthology, IEA based on POLG (Hsa)

Identifier: DOID:0080123
Synonyms: mitochondrial DNA depletion syndrome 4B (MNGIE type); mitochondrial neurogastrointestinal encephalopathy syndrome, POLG-related; MNGIE, POLG-related; MTDPS4B
Parent terms: is a autosomal recessive disease; is a Mitochondrial DNA Depletion Syndrome, MNGIE Type
